NEURODEGENERATION, INFANTILE-ONSET, WITH OPTIC ATROPHY AND BRAIN ABNORMALITIES
Rattus norvegicus, Rat Genome Database disease ontology annotations

This disease is an autosomal recessive disorder characterized by global developmental delay, impaired intellectual development, hypotonia, limb spasticity, muscle wasting, dysmorphic facies, optic atrophy, leuko-axonopathy with hypomyelination, and neurodegenerative features with prevalent supratentorial involvement.

Identifier: DOID:9009261
Synonyms: infantile-onset neurodegeneration with optic atrophy and brain abnormalities; NDOABA; NEURODEGENERATION, INFANTILE-ONSET, WITH OPTIC ATROPHY AND STRUCTURAL BRAIN ABNORMALITIES 1
Parent terms: is a neurodegenerative disease; is a optic atrophy; is a Nervous System Malformations
Evidence codes: ISO sequence orthology

Genes annotated directly (1):
- Borcs8 (BLOC-1 related complex subunit 8): ISO from OMIM
